positive regulation of neuron migration
Gallus gallus, Gene Ontology annotations

Any process that activates or increases the frequency, rate or extent of neuron migration.

Identifier: GO:2001224
Synonyms: positive regulation of neuron chemotaxis; positive regulation of neuronal migration
Parent terms: is a positive regulation of cell migration; is a regulation of neuron migration
Regulates: positively regulates neuron migration
Child terms with annotated genes: positive regulation of motor neuron migration (1)
Aspect: biological process
Evidence codes: IBA biological aspect of ancestor; IEA electronic annotation

Genes annotated directly (2):
- SEMA6A (semaphorin 6A): involved in, IBA
- SHTN1 (shootin 1): involved in, IBA; IEA

Genes annotated directly: involved in, IEA (4):
DAB2IP, KIF20B, RAPGEF2, ZNF609

Further genes annotated to more specific terms (1):
- RELN (reelin)
